Gene list: Colorectal Neoplasms
Species: Homo sapiens
Database: Harmonizome dataset HuGE Navigator Gene-Phenotype Associations
Description: uncontrolled cell growth (neoplasia) occurring in the colon, rectum or vermiform appendix. (Experimental Factor Ontology, EFO_0004142)
Set type: phenotype
Association: gene-phenotype associations by automated GWAS curation
Measurement: genetic association by text-mining

Genes (1010):
A4GNT, ABCB1, ABCC1, ABCC2, ABCC3, ABCC4, ABCC5, ABCG1, ABCG2, ACAA1, ACAD11, ACE, ACKR4, ACO1, ACP3, ACVR1, ACYP2, ADA, ADAMTSL3, ADAR, ADH1A, ADH1B, ADH1C, ADH7, ADIPOQ,
ADIPOR1, ADIPOR2, ADRA2C, ADRB2, ADRB3, AGER, AGT, AGXT, AHCY, AHR, AIP, AKAP10, AKAP9, AKR1C4, AKT1, ALDH1L1, ALDH2, ALK, ALKBH3, ALOX12, ALOX15, ALOX5, ALOX5AP, AMD1, AMOT,
AMOTL2, AMPD1, ANAPC13, ANGPT1, ANXA11, APC, APEX1, APEX2, APOD, APOE, APTX, AR, AREG, ARID1A, ARID1B, ARID2, ARID4A, ARL11, ARMC8, ARNT, ASCC3, ASTE1, ATF1, ATG12, ATG2B,
ATG5, ATG9B, ATIC, ATM, ATR, AUH, AURKA, AURKB, AVPR1B, AXIN1, AXIN2, BAK1, BAMBI, BARD1, BAX, BCL2, BCL2L1, BDNF, BHMT, BID, BIRC5, BLM, BMAL1, BMP1, BMP2,
BMP4, BMPR2, BNC2, BPI, BRAF, BRCA1, BRCA2, BRIP1, BTG4, BTRC, BUB1, BUB3, CA6, CAMK2N1, CAPN10, CARD8, CASP10, CASP14, CASP2, CASP3, CASP6, CASP7, CASP8, CASP8AP2, CASP9,
CASR, CAT, CAV1, CBLIF, CBS, CCDC18, CCL1, CCL2, CCN4, CCN6, CCNA2, CCND1, CCND2, CCNH, CCR2, CD14, CD1A, CD209, CD28, CD36, CD47, CD86, CDA, CDC14A, CDC14B,
CDC40, CDC45, CDH1, CDH17, CDH18, CDH3, CDK5RAP3, CDK7, CDKAL1, CDKN1A, CDKN1B, CDKN2A, CDKN2B, CDO1, CDV3, CDX2, CEACAM5, CELF4, CENPH, CEP63, CEP70, CERS5, CES1, CES2, CETN2,
CHD7, CHD8, CHEK1, CHEK2, CHFR, CHST1, CIITA, CKS2, CLDN18, CLIP2, CLOCK, CLPTM1L, CLSTN2, CNR1, COL11A1, COL6A4P2, COL6A5, COL6A6, COLCA1, COLEC10, COMT, COX6B1, CPA4, CPNE4, CRP,
CSMD1, CSNK2A1, CTLA4, CTNNB1, CUBN, CX3CL1, CXCL12, CXCL5, CXCL8, CXCR1, CXCR2, CXCR4, CXCR5, CYBA, CYP11A1, CYP17A1, CYP19A1, CYP1A1, CYP1A2, CYP1B1, CYP24A1, CYP27A1, CYP27B1, CYP2A6, CYP2C19,
CYP2C8, CYP2C9, CYP2D6, CYP2E1, CYP2R1, CYP2W1, CYP3A4, CYP3A5, CYP3A7, CYP7A1, DACT1, DAPK1, DBR1, DCAF12L2, DCC, DCLRE1A, DCLRE1B, DCLRE1C, DDB1, DDB2, DDR2, DDX20, DDX25, DDX5, DGCR8,
DHCR7, DHFR, DHX36, DICER1, DIP2B, DIRAS2, DKK3, DLEU7, DLG5, DLL4, DMC1, DNAJC13, DNMT1, DNMT3A, DNMT3B, DPYD, DPYS, DRD2, DRD3, DRD4, DROSHA, DUSP10, DUSP4, DUT, EFNA1,
EGF, EGFR, EHMT1, EHMT2, EIF3A, EIF3H, ELAC1, EME1, EME2, ENDOV, ENG, ENOSF1, ENPP1, EP300, EPAS1, EPCAM, EPHA3, EPHB1, EPHB2, EPHB6, EPHX1, EPHX2, ERBB2, ERBB3, ERBB4,
ERCC1, ERCC2, ERCC3, ERCC4, ERCC5, ERCC6, ERCC6L2, ERCC8, EREG, ESR1, ESR2, ESRRG, EXO1, EZH2, F2, F5, F8, FAAP24, FABP2, FADS1, FADS2, FAIM, FAIM2, FANCA, FANCB,
FANCC, FANCD2, FANCE, FANCF, FANCG, FANCL, FANCM, FARS2, FAS, FASLG, FBXW7, FCGR1A, FCGR2A, FCGR3A, FEN1, FGF4, FGFR4, FGG, FLT1, FMO3, FN1, FOLH1, FOLR1, FOXC1, FPGS,
FRZB, FTO, FURIN, GADD45A, GADD45G, GALNT12, GART, GATA3, GC, GCKR, GDF15, GEMIN4, GGH, GH1, GHR, GHRHR, GHRL, GHSR, GLI3, GLT1D1, GNAS, GNB4, GNPDA2, GPATCH1, GPC1,
GPR143, GPX1, GPX2, GPX3, GPX4, GREM1, GSDME, GSE1, GSTA1, GSTA2, GSTA4, GSTM1, GSTM2, GSTM3, GSTP1, GSTT1, GSTT2, GTF2H1, GTF2H3, GTF2H4, GTF2H5, GUCY2GP, HABP4, HDAC9, HELQ,
HEPHL1, HFE, HIC1, HIF1A, HLA-B, HLA-DQA1, HLA-DQB1, HLA-DRB1, HLA-E, HMGCR, HMOX1, HNF1A, HOXB13, HPGD, HRAS, HSD11B1, HSD17B1, HSD17B2, HSD17B3, HSD17B4, HSPA5, HSPH1, HUS1, ICAM1, IDE,
IDH1, IDH2, IGF1, IGF1R, IGF2, IGFBP1, IGFBP2, IGFBP3, IGSF5, IKBKB, IL10, IL12A, IL12B, IL13, IL16, IL17A, IL17F, IL18, IL1A, IL1B, IL1RN, IL20RB, IL23R, IL27, IL4,
IL4R, IL6, ING1, INHBA, INS, INSR, IRAK2, IRS1, IRS2, ITGA1, ITGA2, ITGA6, ITGA7, ITGB2, ITGB3, ITGB4, JAK1, JAK2, JAZF1, JUN, KCNJ1, KCNJ11, KCTD15, KDR, KIR2DL5A,
KIR2DS1, KIR2DS4, KIR2DS5, KIR3DL1, KIR3DS1, KIT, KLF6, KLRK1, KMT2C, KNTC1, KRAS, KRT19, LAMA5, LAMB4, LAMC1, LAMC3, LARP4, LBP, LCT, LEP, LEPR, LGR5, LIFR, LIG1, LIG3,
LIG4, LINC00693, LINS1, LIPC, LTA, LTBP1, LTBP4, LYPLAL1, MACC1, MAD2L2, MANBA, MAP1B, MAP2K4, MAP2K5, MASP2, MAT2A, MBD4, MBL2, MC4R, MCM4, MDK, MDM2, MED12, MET, MGMT,
MGST1, MIR100, MIR126, MIR140, MIR143, MIR145, MIR146A, MIR149, MIR196A2, MIR219A1, MIR26A1, MIR27A, MIR34B, MIR34C, MIR423, MIR499A, MIR499B, MIR604, MIR605, MIR608, MLH1, MLH3, MMP1, MMP12, MMP13,
MMP2, MMP3, MMP7, MMP9, MMS19, MNAT1, MPG, MPO, MRAS, MRE11, MRGPRX4, MROH2A, MRPL3, MSH2, MSH3, MSH4, MSH5, MSH6, MSL2, MSRA, MT-ATP6, MT-ATP8, MT-CO2, MT-CO3, MT-CYB,
MT-ND1, MT-ND3, MT-ND4, MT-ND4L, MT-ND6, MT-TD, MT-TG, MT-TL2, MT-TN, MT-TQ, MT-TR, MT-TS1, MT-TT, MTCH2, MTHFD1, MTHFR, MTHFS, MTM1, MTMR3, MTOR, MTR, MTRR, MUC1, MUS81, MUTYH,
MYC, MYD88, MYH1, MYNN, MYO3A, NABP1, NADSYN1, NAT1, NAT2, NBN, NCF4, NCK1, NCOA3, NDC80, NDRG1, NEGR1, NEIL1, NEIL2, NEIL3, NEK11, NF2, NFE2L2, NFKB1, NFKBIA, NHEJ1,
NINJ1, NLGN1, NLK, NLRP3, NMNAT3, NOC3L, NOD1, NOD2, NOL8, NOS2, NOS3, NPAS2, NQO1, NR1H3, NR1I2, NR3C1, NRAS, NRXN3, NT5E, NTHL1, NUCKS1, NUDT1, NUDT16, NUDT7, NUP210,
ODC1, OGG1, PARD3B, PARP1, PARP2, PARP3, PARP4, PCNA, PDCD1LG2, PDGFRB, PDK1, PDS5B, PER2, PER3, PGR, PHF2, PIGK, PIK3C2A, PIK3CA, PIK3CB, PIK3R1, PIK3R4, PKHD1, PLA2G2A, PLA2G4A,
PLAU, PLCE1, PLD2, PLIN4, PLS3, PLXND1, PMS1, PMS2, PMS2P3, PNKP, POLB, POLD1, POLD3, POLE, POLG, POLH, POLI, POLK, POLL, POLM, POLN, POLQ, POLR1G, PON1, POU2AF1,
POU2AF2, POU2AF3, POU5F1, POU5F1B, PP14571, PPARD, PPARG, PPARGC1A, PPP1R13L, PPP1R3A, PPP2R3A, PRADC1, PRDM2, PRKAG2, PRKDC, PRNCR1, PRNP, PRODH, PROM1, PRSS37, PSCA, PSMB9, PSPH, PSRC1, PTCH1,
PTCHD3, PTEN, PTGER2, PTGER4, PTGES, PTGIS, PTGS1, PTGS2, PTPDC1, PTPN13, PTPN21, PTPN5, PTPRJ, PTPRS, PXN, PYGO1, RAB6B, RAD1, RAD17, RAD18, RAD23A, RAD23B, RAD50, RAD51, RAD51C,
RAD51D, RAD52, RAD54B, RAD54L, RAD9A, RAF1, RAN, RANBP2, RASSF1, RB1, RBP1, RBP2, RDM1, RECQL, RECQL4, RECQL5, REG4, RERGL, REST, RETN, REV1, REV3L, RFC1, RHPN2, RIF1,
RIPK1, RMI1, RNASEL, RNR2, ROBO1, ROBO2, ROCK1, ROCK2, RPA1, RPA2, RPA3, RPA4, RPH3AL, RPS6KA1, RPS6KA2, RPS6KB1, RPS6KB2, RPS6KL1, RPSA, RPSAP49, RRM2B, RUNX3, RXRA, RYK, S1PR3,
SCD, SCG5, SCN1A, SEC16B, SECISBP2, SELE, SELENOF, SELENOH, SELENOP, SELENOS, SELENOW, SELP, SEM1, SERPINA1, SERPINE1, SERPINF1, SETD1B, SETD2, SETDB2, SFRP2, SFRP4, SFXN4, SFXN5, SGO1, SH2B1,
SH3GLB1, SHBG, SHMT1, SHROOM2, SLC10A2, SLC12A1, SLC19A1, SLC22A3, SLC22A4, SLC22A5, SLC23A1, SLC23A2, SLC28A1, SLC29A1, SLC35A2, SLC5A9, SLC6A4, SLCO1B1, SLCO2A1, SMAD2, SMAD4, SMAD6, SMAD7, SMC2, SMUG1,
SMURF1, SNCAIP, SOCS1, SOCS3, SOD2, SOS1, SPO11, SPOP, SPP1, SRC, SRPRB, SSH1, SSH2, STAG1, STAT4, STAT5A, STAT5B, STAT6, SULT1A1, SULT1A2, SUSD3, SYK, SYNE1, TAC1, TACR1,
TACR2, TAP1, TAPBP, TARBP2, TAS2R14, TAS2R16, TAS2R38, TAS2R50, TBR1, TBX3, TCEAL6, TCEAL9, TCF3, TCF7, TCF7L2, TCN2, TDG, TDP1, TENT5A, TEP1, TERC, TERT, TF, TFAP2B, TFF3,
TFRC, TGFB1, TGFBR1, TGFBR2, THADA, THBS1, TIMP2, TIRAP, TLE1, TLR2, TLR3, TLR4, TLR5, TLR8, TLR9, TMC8, TMEM18, TNF, TNFAIP3, TNFRSF10A, TNFRSF10B, TOP1, TOPBP1, TP53, TP53BP1,
TP53BP2, TP73, TPH2, TPMT, TREX1, TREX2, TRH, TRPM7, TRPV6, TS13, TSC1, TSC2, TSPAN8, TUBB6, TWSG1, TXNRD1, TXNRD2, TXNRD3, TYK2, TYMP, TYMS, UACA, UBA5, UBD, UBE2A,
UBE2B, UBE2N, UBE2V1, UGT1A, UGT1A1, UGT1A10, UGT1A3, UGT1A4, UGT1A6, UGT1A7, UGT1A8, UGT1A9, UGT2B15, UGT2B17, UGT2B28, UGT2B4, UMPS, UNG, UPB1, UQCRB, USP7, UTP23, VDR, VEGFA, VEGFB,
VPS13A, VPS13B, VPS13C, VPS35, VPS37B, VPS37D, VPS41, VPS4B, VPS54, WHRN, WIF1, WNK2, WNT10A, WNT2B, WNT6, WRN, XAB2, XPA, XPC, XPO5, XRCC1, XRCC2, XRCC3, XRCC4, XRCC5,
XRCC6, ZBTB2, ZC3H13, ZMIZ1, ZNF169, ZNF239, ZNF367, ZNF407, ZNF484, ZNF490
